Relations of Homo sapiens SLC4A7 in curated interaction databases, through Pathway Commons

SLC4A7 interacts with AFDN (BioGRID) [PMID 34079125]; ANLN (BioGRID) [PMID 31586073]; APEX1 (BioGRID) [PMID 28986522]; ARF6 (BioGRID) [PMID 34079125, 35844135]; ARL4C (BioGRID) [PMID 35844135]; ATP2B2 (IntAct/BioGRID) [PMID 28514442]; B3GAT1 (BioGRID) [PMID 34079125]; BET1 (IntAct/BioGRID) [PMID 29568061]; C11orf52 (BioGRID) [PMID 34079125]; CA9 (BioGRID) [PMID 28692057]; CANX (IntAct/BioGRID) [PMID 29568061]; CAV1 (BioGRID) [PMID 34079125]; CCL26 (BioGRID) [PMID 33961781]; CD81 (IntAct) [PMID 32900848]; CDC42 (BioGRID) [PMID 31871319]; CDH1 (BioGRID) [PMID 25468996]; CFTR (IntAct/BioGRID/HPRD) [PMID 12403779, 36012204]; CHMP4B (BioGRID) [PMID 31586073]; CHRM3 (IntAct/BioGRID) [PMID 28514442, 33961781]; CIAO1 (IntAct/BioGRID) [PMID 32296183]; CKAP4 (BioGRID) [PMID 34079125]; CLDN4 (BioGRID) [PMID 36237976]; CLEC2B (BioGRID) [PMID 33961781]; COX8A (BioGRID) [PMID 34079125]; CX3CL1 (BioGRID) [PMID 33961781].
SLC4A7 interacts with CXADR (BioGRID) [PMID 34079125]; DERL1 (BioGRID) [PMID 34079125]; DIRAS3 (BioGRID) [PMID 34079125]; DLG4 (BioGRID) [PMID 23183381]; DNAJC1 (BioGRID) [PMID 33957083]; DNAJC16 (BioGRID) [PMID 33957083]; DNAJC25 (BioGRID) [PMID 33957083]; DNAJC5 (BioGRID) [PMID 33957083]; DNAJC5B (BioGRID) [PMID 33957083]; DTX2 (BioGRID) [PMID 35198878]; DYRK2 (IntAct) [PMID 32707033]; EBAG9 (BioGRID) [PMID 34079125]; EFTUD2 (BioGRID) [PMID 28515276]; EGFL8 (IntAct/BioGRID) [PMID 26186194, 28514442, 33961781]; ELOVL5 (BioGRID) [PMID 34079125]; EMC1 (BioGRID) [PMID 27342126]; EMD (BioGRID) [PMID 34079125]; EPB41L4A (BioGRID) [PMID 34079125]; EPB42 (IntAct/BioGRID) [PMID 28514442, 33961781]; EPHA1 (IntAct/BioGRID) [PMID 35384245]; EPHA7 (IntAct/BioGRID) [PMID 35384245]; ERGIC1 (BioGRID) [PMID 34079125]; ESR1 (IntAct/BioGRID) [PMID 31527615]; EZR (BioGRID) [PMID 34079125]; FBXO2 (BioGRID) [PMID 33961781].
SLC4A7 interacts with FLOT1 (BioGRID) [PMID 34079125]; FOXD4 (IntAct/BioGRID) [PMID 25609649, 28514442, 33961781]; FOXO1 (BioGRID) [PMID 36964488]; GDE1 (IntAct/BioGRID) [PMID 26186194, 28514442, 33961781]; GJA1 (BioGRID) [PMID 34079125]; GJD3 (BioGRID) [PMID 34079125]; GPR156 (IntAct/BioGRID) [PMID 28514442, 33961781]; HRAS (IntAct/BioGRID) [PMID 30194290, 30442766, 30639242]; HSD17B11 (BioGRID) [PMID 34079125]; HSD3B7 (BioGRID) [PMID 34079125]; ISG15 (IntAct) [PMID 26259872]; IZUMO1 (IntAct/BioGRID) [PMID 28514442, 33961781]; KBTBD4 (BioGRID) [PMID 33417871]; KCNE1 (BioGRID) [PMID 33961781]; KCNJ2 (IntAct) [PMID 32541000]; KCNK3 (IntAct) [PMID 36012204]; KIR2DL1 (BioGRID) [PMID 33961781]; KRAS (IntAct/BioGRID) [PMID 30194290, 30442766, 30639242, 34079125]; KRTAP4-5 (IntAct/BioGRID) [PMID 32296183]; LAMP1 (IntAct/BioGRID) [PMID 29568061, 34079125]; LAMP2 (BioGRID) [PMID 34079125]; LAMP3 (BioGRID) [PMID 34079125]; LAMTOR1 (BioGRID) [PMID 34079125]; LGALS3 (IntAct/BioGRID) [PMID 26186194, 28514442, 33961781]; LGALS8 (IntAct/BioGRID) [PMID 26186194, 28514442, 33961781].
SLC4A7 interacts with LGALS9 (IntAct/BioGRID) [PMID 26186194, 28514442, 31995728, 33961781]; LGALS9B (BioGRID) [PMID 33961781]; LGALS9C (IntAct/BioGRID) [PMID 26186194, 28514442, 33961781]; LMAN1 (BioGRID) [PMID 34079125]; LNPK (BioGRID) [PMID 34079125]; LRRC59 (BioGRID) [PMID 34079125]; LYN (BioGRID) [PMID 34079125]; MARCKS (BioGRID) [PMID 34079125]; MAS1 (IntAct/BioGRID) [PMID 28514442]; MAST1 (IntAct/BioGRID) [PMID 32707033]; MOB2 (BioGRID) [PMID 37536630]; MOB3C (BioGRID) [PMID 37536630]; MSMB (BioGRID) [PMID 33961781]; MTNR1B (IntAct/BioGRID) [PMID 26514267]; NHERF1 (BioGRID) [PMID 12403779]; NHERF2 (BioGRID) [PMID 33961781]; NRAS (IntAct/BioGRID) [PMID 30194290, 30442766, 30639242]; NTRK1 (IntAct/BioGRID) [PMID 25921289, 35384245]; NTRK2 (IntAct/BioGRID) [PMID 35384245]; NTRK3 (IntAct/BioGRID) [PMID 35384245]; OCLN (BioGRID) [PMID 34079125]; ODAPH (IntAct/BioGRID) [PMID 28514442, 33961781]; OPALIN (BioGRID) [PMID 33961781]; OTULINL (BioGRID) [PMID 31056421]; PANX1 (BioGRID) [PMID 34079125].
SLC4A7 interacts with PDZK1 (BioGRID) [PMID 28514442, 33961781]; PDZK1P1 (IntAct) [PMID 28514442]; PHF1 (BioGRID) [PMID 33961781]; PHLPP1 (BioGRID) [PMID 33397691]; PIM1 (BioGRID) [PMID 33961781]; PLIN2 (BioGRID) [PMID 35271311]; PRKACA (BioGRID) [PMID 33957083]; PSMG3 (BioGRID) [PMID 35271311]; PTPN1 (BioGRID) [PMID 32877691]; RAB11A (BioGRID) [PMID 34079125]; RAB2A (BioGRID) [PMID 34079125]; RAB35 (BioGRID) [PMID 34079125]; RAB3B (BioGRID) [PMID 34079125]; RAB4A (BioGRID) [PMID 34079125]; RAB5A (BioGRID) [PMID 34079125]; RAB5C (BioGRID) [PMID 34079125]; RAB7A (BioGRID) [PMID 34432599]; RAB9A (BioGRID) [PMID 34079125]; RAC1 (BioGRID) [PMID 31871319]; RAC2 (BioGRID) [PMID 31871319]; RAC3 (BioGRID) [PMID 31871319]; RASD2 (IntAct/BioGRID) [PMID 26186194, 28514442, 33961781]; RHOA (BioGRID) [PMID 31871319]; RHOB (BioGRID) [PMID 31871319, 34079125]; RHOC (BioGRID) [PMID 31871319].
SLC4A7 interacts with RHOD (BioGRID) [PMID 31871319]; RHOF (BioGRID) [PMID 31871319]; RHOG (BioGRID) [PMID 31871319]; RHOH (BioGRID) [PMID 31871319]; RHOJ (BioGRID) [PMID 31871319]; RHOQ (BioGRID) [PMID 31871319]; RHOU (BioGRID) [PMID 31871319]; RHOV (BioGRID) [PMID 31871319]; RND1 (BioGRID) [PMID 31871319]; RND2 (BioGRID) [PMID 31871319]; RND3 (BioGRID) [PMID 31871319]; RNF4 (BioGRID) [PMID 29180619]; RPL28 (BioGRID) [PMID 33961781]; RPL35A (BioGRID) [PMID 33961781]; RPN1 (BioGRID) [PMID 34079125]; RPN2 (BioGRID) [PMID 34079125]; RPS6KA2 (BioGRID) [PMID 31678930]; SCRIB (IntAct) [PMID 29144123, 30126976]; SEC61B (BioGRID) [PMID 32788342, 34079125]; SEC62 (BioGRID) [PMID 34079125]; SFN (IntAct/BioGRID) [PMID 36931259]; SH2D3C (IntAct/BioGRID) [PMID 31980649]; SLC4A4 (HPRD) [PMID 10600945]; SLC4A8 (IntAct/BioGRID) [PMID 28514442, 33961781]; SNX21 (IntAct/BioGRID) [PMID 28514442, 33961781].
SLC4A7 interacts with SNX27 (BioGRID) [PMID 34315543, 35271311]; SSR1 (BioGRID) [PMID 34079125]; ST7 (BioGRID) [PMID 29395067]; STX4 (BioGRID) [PMID 34079125]; STX6 (BioGRID) [PMID 34079125]; STX7 (BioGRID) [PMID 34079125]; STYK1 (IntAct/BioGRID) [PMID 35384245]; TEX29 (IntAct/BioGRID) [PMID 26186194, 28514442, 33961781]; TGOLN2 (IntAct/BioGRID) [PMID 29568061]; TMEM17 (IntAct/BioGRID) [PMID 26638075]; TMEM216 (IntAct/BioGRID) [PMID 26638075]; TMEM74 (BioGRID) [PMID 33961781]; TMT1A (BioGRID) [PMID 34079125]; TNFRSF10A (BioGRID) [PMID 33961781]; TNFRSF1B (BioGRID) [PMID 33961781]; TRAF3 (BioGRID) [PMID 34745083]; TRIM25 (BioGRID) [PMID 29117863]; TRIM67 (BioGRID) [PMID 36215168]; TTYH1 (BioGRID) [PMID 33961781]; UBR7 (BioGRID) [PMID 29511261]; UNK (BioGRID) [PMID 25737280]; USH1C (IntAct) [PMID 16301216]; VIRMA (BioGRID) [PMID 29507755]; VSIG4 (IntAct/BioGRID) [PMID 28514442]; YWHAB (IntAct/BioGRID/HPRD) [PMID 15324660, 17353931, 28514442, 33961781, 35271311, 36931259].
SLC4A7 interacts with YWHAE (IntAct/BioGRID) [PMID 35271311, 36931259]; YWHAG (IntAct/BioGRID) [PMID 28514442, 33961781, 35271311, 36931259]; YWHAH (IntAct/BioGRID) [PMID 28514442, 33961781, 36931259]; YWHAQ (IntAct/BioGRID) [PMID 28514442, 33961781, 36931259]; YWHAZ (IntAct/BioGRID) [PMID 35271311, 36931259]; ZFPL1 (BioGRID) [PMID 34079125].